Phenotype: absent cornea
Species: Mus musculus
Database: Mouse Genome Informatics, Mammalian Phenotype annotations of single-gene genotypes
Description: absence of the transparent anterior portion of the fibrous coat of the eye that serves as the chief refractory structure
Identifier: MP:0012247
Synonyms: absent cornea of camera-type eye; absent tunica cornea; cornea agenesis; cornea aplasia; corneal agenesis; corneal aplasia
Parent terms: is a abnormal cornea morphology

Genes whose perturbation gives this phenotype (3):
- Hhat (hedgehog acyltransferase): Hhat<Tg(TFAP2A-cre)1Will>/Hhat<Tg(TFAP2A-cre)1Will> PMID:23055936
- Rdh10 (retinol dehydrogenase 10 (all-trans)): Rdh10<trex>/Rdh10<trex> PMID:17473173
- Otx2 (orthodenticle homeobox 2): Otx2<tm1Sia>/Otx2<+> PMID:7590242
